Organism: Mus musculus
Source: Mouse Genome Informatics, Mammalian Phenotype annotations of single-gene genotypes

Genes whose perturbation gives this phenotype (5):
- Chd7 (chromodomain helicase DNA binding protein 7): Chd7<Coa1>/Chd7<+> PMID:22658483
- Arhgap33 (Rho GTPase activating protein 33): Arhgap33<tm1.1Wbm>/Arhgap33<tm1.1Wbm> PMID:22810622
- Mapk8ip3 (mitogen-activated protein kinase 8 interacting protein 3): Mapk8ip3<tm1Plhn>/Mapk8ip3<tm1Plhn> PMID:15572149
- Map1b (microtubule-associated protein 1B): Map1b<tm1Prop>/Map1b<tm1Prop> PMID:11121433
- Atp7b (ATPase, copper transporting, beta polypeptide): Atp7b<tx-J>/Atp7b<tx-J>

Further genes annotated to more specific terms (33):
Adcy1, Arx, Aspm, Bdnf, Bhlhe22, Braf, Chrna7, Cul3, Dlg3, Dyrk1a, Elp2, Epha4, Ephb1, Esr2, Fyn, Gap43, Grin2b, Kcnq2, Lef1, Mapt, Nfix, Nr2f1, Ntrk2, Pantr2, Plxna4,
Pogz, Rims1, Slc6a4, Tuba1a, Tubb2a, Tubb2b, Ube3b, Wdfy3

Phenotype: abnormal parietal lobe morphology
any structural anomaly of the upper central part of the cerebral hemisphere
Identifier: MP:0000794
Parent terms: is a abnormal cerebral hemisphere morphology
Child terms with annotated genes: abnormal somatosensory cortex morphology (34)
